Organism: Danio rerio
Source: ZFIN single-gene phenotypes, by affected structure or process
Aspect: zebrafish anatomy

Genes whose perturbation gives this phenotype (1):
- reln (reelin): (absent) reln<nub23/nub23> (AB) ZDB-PUB-190724-9

Phenotype: cerebellar crest
Portion of tissue composed of parallel fibers that originate at the granular eminence that overlays the rhombencephalic lateral line region. Also termed the molecular layer.
Identifier: ZFA:0000636
Synonyms: crista cerebellaris molecular layer
Parent terms: is a anatomical entity; is a portion of tissue; part of medial octavolateralis nucleus
